Organism: Danio rerio
Source: FishEnrichr library Phenotype GeneRIF
Set type: genes linked to the term through PubMed papers that mention both

Genes (10):
ednraa furinb gdf6a edn1 tfap2a fras1 itga8 nkx3-2 gja1b hand2

Set: embryonic skeletal joint development
